# white sponge nevus 2

Organism: Homo sapiens
Source: Alliance of Genome Resources disease annotations
Evidence codes: IAGP association of genotype and phenotype

A white sponge nevus that has material basis in heterozygous mutation in the KRT13 gene on chromosome 17q21.

Associated genes (1):
- KRT13 (keratin 13): implicated, IAGP

Identifier: DOID:0081288
Synonyms: KRT13-related condition; WSN2
Parent terms: is a white sponge nevus; is a autosomal dominant disease
